Gene set: orc3
Organism: Homo sapiens
Source: Harmonizome dataset GeneRIF Biological Term Annotations
Set type: biological term
Association: gene-biological term associations from literature-supported statements describing functions of genes
Measurement: association by literature curation
origin recognition complex, subunit 3. The origin recognition complex (ORC) is a highly conserved six subunits protein complex essential for the initiation of the DNA replication in eukaryotic cells. Studies in yeast demonstrated that ORC binds specifically to origins of replication and serves as a platform for the assembly of additional initiation factors such as Cdc6 and Mcm proteins. The protein encoded by this gene is a subunit of the ORC complex. Studies of a similar gene in Drosophila suggested a possible role of this protein in neuronal proliferation and olfactory memory. Alternatively spliced transcript variants encoding distinct isoforms have been reported for this gene. [provided by RefSeq, Jul 2008] (NCBI Entrez Gene Database, 23595)

Genes (4):
ORC4 ORC6 XRCC5 ORC3
